# scalp-ear-nipple syndrome

Organism: Rattus norvegicus
Source: Alliance of Genome Resources disease annotations
Evidence codes: IEA electronic annotation

An ectodermal dysplasia characterized by cutis aplasia of the scalp, breast anomalies that range from hypothelia or athelia to amastia, and minor anomalies of the external ears that has material basis in heterozygous mutation in the KCTD1 gene on chromosome 18q11.2.

Associated genes (1):
- Kctd1 (potassium channel tetramerization domain containing 1): implicated via orthology, IEA based on KCTD1 (Hsa), Kctd1 (Mmu)

Identifier: DOID:0111550
Synonyms: Finlay-Marks syndrome; hereditary syndrome of lumpy scalp, odd ears and rudimentary nipples; SENS; SEN syndrome
Parent terms: is a autosomal dominant disease; is a hypospadias; is a ectodermal dysplasia; is a Muscle Hypotonia
